# AF-2 domain binding

Organism: Canis lupus familiaris
Source: Gene Ontology annotations
Aspect: molecular function
Evidence codes: IEA electronic annotation

Binding to an AF-2 protein domain, a highly conserved ligand-dependent transactivation domain which is essential for receptor-mediated transcriptional activation.

Genes annotated directly (2):
- ZNF653 (zinc finger protein 653): enables, IEA
- PPARGC1B (PPARG coactivator 1 beta): enables, IEA

Identifier: GO:0050682
Parent terms: is a protein domain specific binding
